Organism: Homo sapiens
Source: miEAA, NPInter precursor

microRNAs (3):
hsa-mir-107 hsa-mir-181c hsa-mir-181d

microRNA set: RP11-598P20.3
